Organism: Drosophila melanogaster
Source: Gene Ontology annotations
Aspect: molecular function
Evidence codes: EXP inferred from experiment; IEA electronic annotation

Genes annotated directly (1):
- gpp (grappa): enables, EXP PMID:15371351; IEA

GO term: histone H3K79 trimethyltransferase activity
Catalysis of the reaction: L-lysyl79-[histone H3] + 3 S-adenosyl-L-methionine = 3 H+ + N6,N6,N6-trimethyl-L-lysyl79-[histone H3] + 3 S-adenosyl-L-homocysteine. This reaction is the successive addition of up to three methyl group to the lysine residue at position 79 of the histone H3 protein, producing H3K79me3.
Identifier: GO:0140956
Synonyms: histone H3K79 trimethylase activity; histone lysine N-trimethyltransferase activity (H3-K79 specific); histone trimethylase activity (H3-K79 specific); histone trimethyltransferase activity (H3-K79 specific); histone-H3K79 trimethyltransferase activity
Parent terms: is a histone H3K79 methyltransferase activity
